Organism: Homo sapiens
Source: Enrichr library BioPlex 2017
Set type: proteins that physically interact with the named protein or belong to its complex
Resource: http://bioplex.hms.harvard.edu/

Genes (15):
CAMKV, CLK2, CLK3, EPB41L2, ESRP1, HCCS, JPH4, LACC1, LUC7L, LUC7L2, OLFM2, PIP4K2A, RBFOX2, SNIP1, U2AF2

Gene set: GPATCH8
